Gene list: basomedial amygdaloid nucleus, anterior part
Species: Mus musculus (genes given as human orthologs)
Database: Harmonizome dataset Allen Brain Atlas Adult Mouse Brain Tissue Gene Expression Profiles
Set type: tissue
Association: gene-tissue associations by differential expression of gene across tissues
Measurement: gene expression by in situ hybridization

High expression (412):
ULBP1, MEIG1, LSM12, EXOC7, CCDC42, L2HGDH, EIF4EBP2, BCL2L2, ACVR2A, NR2F1, OTULINL, HNF1B, CBR4, CAMK2D, NIFK, SNRNP27, PCSK9, ILKAP, FAM241B, EIF2AK3, MAPK8IP2, EIF2B2, FNDC4, TNFAIP3, C9orf85,
PTBP3, SERP2, ALG14, VPS4A, GRHL1, TEX10, ZNF148, GINS3, EGLN2, LYPD1, ACTG1, GPRASP1, PEX5, TAS1R2, NEGR1, SPPL3, AP5M1, RMND1, CSTPP1, MCEE, MACIR, BNC1, GNPAT, PRELID2, MMRN1,
TPRG1, GPS2, SCN5A, UCP2, AUP1, ERLEC1, PPP1R7, RDH12, SMPD4, NCAM2, GARIN1B, ADGRG6, ATP2B4, XPO7, CARM1, CSRNP2, MIA2, BCORL1, VPS16, PNRC2, SMOC1, TMEM39B, CPA3, PTPN6, KRAS,
SBSN, NKAIN2, COX7A2, ROR1, B4GALNT3, GPR162, INO80, CPLX4, CRTC2, SLC17A4, FUT2, MARCHF9, STC2, RFX3, PODNL1, CCNE1, SSBP2, MDP1, LOC102723545, POGLUT2, ZNF395, APOOL, SLC2A10, FGF2, SHCBP1L,
KCNC4, RPS6KB1, MIOS, CRACR2A, YIPF5, BTK, NABP2, MUCL3, KCNU1, PTPN1, ARL5B, COMMD10, HMCN1, PRR12, CDKN2C, DCAF7, TRIQK, ASTN1, PNMT, MYH11, MTERF4, POC1A, TMEM120B, KLK9, KCNV2,
RNF224, SLC75A1, PDC, OR2T1, SLC52A2, PAK3, CD209, LAMB3, KIF23, GATB, PTRH2, RIOK3, POLR2K, FBF1, FBXO6, FLOT1, BRIP1, ENTPD1, CHCHD6, ZNRF2, CDH16, ALCAM, PLA2G2C, LIME1, FOXJ3,
POLR2B, SLC25A43, PCGF1, CFAP276, EPB42, ULK4, SORBS2, TCEAL9, COCH, ARHGAP19, CCDC148, DHX30, DHRS11, FBXL6, DKC1, SSR3, EFNA1, TMEM236, TOMM6, PIF1, RSRC1, ZDHHC6, CYP3A5, PRPH2, GLCE,
ABHD16A, SLCO2B1, PRR16, NMT2, PLCZ1, SHPK, SHMT1, PRKCZ, ZXDC, TEKT3, ASCC2, IFT52, PRR3, NCALD, FBXO45, PECR, PKP4, PCDH11X, LHFPL1, SLC16A14, MRPL52, PCGF6, RNF2, AP1G2, WTIP,
SWI5, ANKLE2, XRCC6, ZNF250, TSR3, SHTN1, SPRYD4, FAM110C, PGBD1, CD68, ATG10, ACTN4, GDF1, RCC1, HBS1L, SLC15A1, SLC2A3, NECAB2, ENTPD6, HTR3A, IKZF3, CMTR1, KBTBD7, ZDHHC5, CHEK1,
NLE1, YAP1, TCEAL5, GTF2F2, NUP43, MRPL27, ZNF613, YIPF4, GPR85, KRT23, SPACA1, ILF2, DIO3, PPM1M, VPS28, ILDR1, CXCL16, RBM41, RNF121, SDCBP2, SYNPR, A1CF, FCGR1A, ZNF316, HPS1,
H2BW2, TRAPPC6B, DNAJC16, ALKBH2, TRIB2, TRIM38, NPAT, HINFP, TOP2B, TWIST1, TFPT, TFDP1, AP1S1, FEM1A, SMAGP, PLXND1, PTX3, RNF167, BDH2, TRPC4AP, SAA1, CDH4, POLR3C, OXTR, PKP1,
ARMC7, PPOX, VTI1B, LCMT1, CLDN19, SSX2IP, SLC22A24, ANKRA2, CNOT1, PROZ, TOX3, LANCL2, DSC3, EEFSEC, PCDHGA7, N4BP2L2, HNRNPUL2, RAMP1, IFNG, RETREG2, RAB24, PCDHB1, USP16, TRHR, SNIP1,
PRSS21, URB1, TSPAN13, HP1BP3, KDELR1, BRINP3, P2RY12, ZFAND5, CENPN, NAA40, MRPS5, SLITRK5, DEFB116, LMO7, FGD2, SLC35G6, SEC63, SLC35A4, MRPL11, RGL1, UCMA, SYN2, CHMP2B, AP2M1, PRKCI,
EFTUD2, XDH, PRPH, CRYZL1, EPN2, CHIC2, CRISPLD1, SLC30A2, GABRA3, NAA60, ADGRF4, EIF4ENIF1, GMDS, VPS11, OR13G1, ARHGAP24, SRSF6, NANP, TMEM128, ZFP92, THRA, GFM2, SYNGR3, ARF3, DDAH2,
CRHR2, CTDSPL2, RNF214, POMK, MRGPRX2, MMP20, NRAS, CCDC25, CDC37, IRF4, LMAN2L, SYTL1, IL27, VEGFC, USP10, PLPPR1, TM9SF2, SIX1, ERN2, BEX1, CXCR6, ACOT12, KDM4B, NOP16, GET4,
MELK, MZB1, DIABLO, EMC3, FAM149B1, GABRB1, FBXO42, CYP8B1, MYH4, TRAF1, NUCB2, MBD1, ABCA8, EIPR1, TPP1, TPMT, AP3D1, NOL11, NME4, SERPINA6, TMEM179, HEMK2, PLA2G15, WFIKKN2, TAS2R42,
CCDC54, TMEM9B, PACS1, CPNE6, SH3PXD2A, DMBT1, SLC25A26, WDR76, ACTL6B, QTRT1, GDF9, PAOX

Low expression (612):
CENPO, CEBPG, LGALS3BP, LPAR6, PPIE, HEMGN, H1-6, TPRKB, ZNF567, MAGEA10, MAP7D3, PTGER1, NMRAL1, CLEC10A, HSPG2, CD55, MRPS11, AGTRAP, AWAT2, GRM6, OR1J1, DISP1, PALS2, ZNF251, DSCC1,
OR52L1, TIFA, CIB1, GSR, ZNF559-ZNF177, ACADL, USP35, TTK, FAM78B, PAK4, PHF5A, OR10J5, PTPN13, CTDSP1, TMEM95, COL4A5, FERMT3, NTN4, CDK5, CRBN, SPACA9, LRG1, CAVIN4, OR52B4, PUS3,
OXA1L, IL17RE, PSEN2, LGI4, FMO3, CIB3, A4GALT, CCDC61, SPECC1, CDX4, CSTA, RAB37, CLEC4D, UBA7, ADAMTSL3, UQCR10, FAM170A, STK33, SLC20A2, PAQR8, GOLPH3, FAM227A, SLC25A39, NUP54, CFH,
AZIN2, NAGS, INAVA, SP1, CLEC14A, PDCD1, PKN3, SOS2, LOC728637, ST6GALNAC4, MGST2, SBK3, ODAM, OR4K5, CCR4, SLC2A2, SEMA4C, CDADC1, HORMAD1, ENPEP, MVB12A, RTTN, ABCC2, SOWAHB, LRRC8C,
SLC38A2, MSRB3, DNAI2, TEKTL1, OSTF1, SLC38A5, MCCC1, CD151, SNX19, ARHGEF10L, C9orf72, ZAN, OR51E1, CLDN22, SLC35E2B, CLUH, TSC22D3, PPP3CC, MBOAT1, KIF13A, SLC16A1, UBE2U, PLIN3, FOXRED2, MUL1,
SCGN, CLVS1, TTLL10, KBTBD12, NUS1, DNAJC19, PRPF18, TVP23A, PRSS41, CCDC120, PRDX1, FAM163A, LYPLA1, TMEM250, N4BP3, ABCB9, KLC4, CASP8, MSS51, PARPBP, PHLPP1, SORBS3, DENND6A, UROD, BCL6B,
TIMM10, WDCP, OCIAD1, DNAH7, ARPC2, SERPINB1, RPRD1B, HIVEP1, KCNJ8, TBX22, LTC4S, PPP1R21, KIFC3, STARD5, GNB3, TSTD2, CA14, PRAM1, OR10Q1, AMPD1, EEF1D, FANCC, KLK6, PRDX4, S100A1,
LRIG3, ADCY4, NOTCH2, TANGO6, DDIT3, CDR2L, CARMIL1, IFNK, SFXN5, NCF4, PLCE1, GEMIN6, PPP1R14A, PADI2, ISCA2, TSPAN8, VWA8, ANXA5, ZCRB1, LETM2, RDH14, ADSS1, PTPRM, RACK1, SMARCD2,
SNRNP35, ULK1, SOD3, TAS2R1, METTL26, LYZ, TMF1, TYMP, PRORP, DIP2B, KCNJ10, LPO, NSD2, IMPDH1, TMEM132C, MYO10, CFAP126, ITFG2, TST, LSM1, MKRN3, SDAD1, LRCH2, PDP2, PUS7L,
CDR2, RHOA, AIG1, RNF144A, DNAJC25, CES5A, LGI3, DENND5B, SLAIN2, RAD50, ABHD10, PRDM11, DNAH12, METTL21C, ZBTB7B, ZSCAN5B, RTN4IP1, HADHB, EOGT, SCNM1, NDUFAF8, ARRDC5, PSMC2, STK36, TPST2,
ATRX, SEPTIN7, ACSS2, GZMK, TTC38, C6orf120, MORF4L1, KCNK15, UBASH3A, GNGT1, PMP22, CHCHD3, ABCA1, OGFOD2, PCYOX1L, LOC102723903, LLGL1, ARHGEF10, SAMD10, CYP4F12, PREX2, OXLD1, CNN3, BPIFB1, SREBF1,
KCNH8, TRMU, EYA4, PNKP, GTPBP8, KLF15, SUCLG1, TALDO1, C1orf50, CKMT2, PPTC7, STIP1, SYNPO2L, PTGDS, PIKFYVE, SIRT1, NR1H2, IAH1, SEC24A, FAF2, ZNF790, CCDC97, FRMD4B, SRPRB, DNHD1,
ATXN7, LCT, PSAT1, B3GALNT2, COX7B, CNNM2, DNAJC5B, SNAPIN, TM2D2, ENPP2, CRYBA2, NIF3L1, DRC11, ACTR5, CHTF18, ALPI, SELENBP1, EYA3, SMC6, ZIC5, DTWD2, NPC1, CYB5D1, PTRH1, SYTL2,
ITCH, ZDHHC9, SEMA7A, VEGFD, TMEM171, FAN1, LTAP1, ADPRM, ODR4, RCC2, ODAD4, ARHGAP12, S100A4, G6PD, COL11A2, FFAR3, CCM2, MAF1, KRT31, RINL, CLDN4, ZDHHC16, ITGA7, CD3G, ADAD2,
SLC25A42, PROP1, CD63, HEPACAM2, CAPN2, SUFU, UGT8, MTM1, KIF13B, PSTK, VWF, ITGA2, TRIM6-TRIM34, PEX13, PSMA6, GP2, AP5B1, MLPH, SEMA3D, CHCHD10, NUP133, METRN, DIS3, AKAP12, FN3K,
RASSF9, ING1, TMEM71, LOC101928991, OR6F1, GLI2, PDCD6IP, ATG3, TMEM62, FASTKD2, OBSCN, WIPI1, FMNL3, PTGFR, KNOP1, ZMAT1, CREG1, SPESP1, RINT1, AK7, ATP6V1H, CUBN, NRIP2, BAZ2B, SERPIND1,
TPRA1, ICMT, CD109, SIAH1, PC, TUBB1, EGFLAM, POM121L2, TLCD3B, TIMP3, CDC25B, EIF2S2, PAQR5, TCIRG1, ATP11A, CLCN7, PRND, ADAM23, CDC26, PSMB9, CARMIL2, PLCB4, ENO3, JRKL, LRIF1,
SOX13, IPMK, NEIL1, ITGB1BP1, GAREM1, CNDP1, MXRA8, GJB1, ZC3H6, ANXA2, SLC4A9, NDUFAB1, KLHL9, LDAH, ITPR3, TJP3, GOLIM4, C18orf54, HCN2, NOXA1, PSMG2, EML3, PMEL, ERVFRD-1, APLP2,
GPAT4, ANO10, MIER1, IFNGR1, PPARD, TMEM67, C8G, PIEZO1, NANOS3, OR4E2, WDR54, PLS1, PIDD1, LSP1, ID1, TM9SF4, MS4A1, RAB33A, SAR1B, GSDME, REG1B, TMEM89, EFS, USF3, FGF18,
TPO, TMEM81, SETBP1, TCF7L1, MCM8, NIPSNAP2, TXNRD1, ZBTB25, PCDHGB3, ITGAD, CCR2, DRC7, RASSF4, EMB, CLSTN2, FAM169A, SEPTIN4, JUP, ERMARD, FRYL, CENPI, SCN1A, STAMBPL1, UFSP2, EIF1B,
COX4I1, FBXO32, GPR107, RP1, LOC101929469, HVCN1, MROH1, SOX15, PHGDH, VEGFB, BPNT1, ADHFE1, CPM, GLB1L, ZNF385B, ANGPTL2, CASP9, CPEB3, RBMS1, GSN, RECQL5, APOBEC4, ZMYM2, BACH2, NUDT18,
DLEC1, MAP4K4, MSANTD3, DCAF8, C1orf198, UBXN1, CDT1, NR5A1, CLDN11, PDE6B, NDUFAF5, ST6GALNAC1, COL13A1, ATP11C, ZNF274, OPALIN, PIRT, ZC3H12C, PHACTR4, CHML, ZNF260, UTF1, VWA5A, COX5A, RGS9BP,
PLA2G12A, GBF1, SH2D1A, UBE4A, PLSCR5, FUNDC2, GRAMD2B, P2RX6, TIRAP, FRY, RBM48, CYP2R1, HEMK1, FYB1, KCNA2, SESTD1, TTF2, TONSL, NOP10, SPATA3, TSPAN11, NFATC2, HCCS, FBXW5, SNUPN,
CTNNAL1, HUS1, TRPM8, MRPL19, PCYT2, TJP2, DKK4, CYP27A1, SLC12A3, PJVK, C1orf159, PIM3, GPR183, MBIP, KIF5A, ANKK1, PLBD2, EPYC, CLEC5A, TTC1, TXN, APCS, CNTN6, RBPJL, HCN4,
TLR5, AKR1B1, ARHGAP30, SERPINB7, CHFR, TOM1L2, WNK1, RAB39B, FAM216B, MRPL18, SGK1, RPS20
